Organism: Aspergillus nidulans FGSC A4
Source: Gene Ontology annotations
Aspect: biological process
Evidence codes: IEA electronic annotation

Genes annotated directly (1):
- nap1 (histone chaperone NAP1): involved in, IEA

GO term: protein localization to cell division site after cytokinesis
A cellular protein localization process in which a protein is transported to, or maintained at, the site of cell division following cytokinesis.
Identifier: GO:0098841
Parent terms: is a protein localization to cell division site
